microRNA set: GO0035371 microtubule plus end
Species: Rattus norvegicus
Database: miEAA, miRWalk GO mature

microRNAs (1):
- rno-miR-290
